KRAS (Homo sapiens): relations recorded in MSigDB transcription factor motif sets

KRAS has its expression controlled by LEF1; MAZ; RUNX2; TAL1; TCF3.